Organism: Xenopus tropicalis
Source: Alliance of Genome Resources disease annotations
Evidence codes: IEA electronic annotation

Associated genes (12):
- c3 (complement C3): marker via orthology, IEA based on C3 (Hsa)
- cfb (complement factor B): marker via orthology, IEA based on CFB (Hsa)
- dmbt1l (deleted in malignant brain tumors 1 protein like): marker via orthology, IEA based on CD163 (Hsa)
- LOC100491968 (complement C3): marker via orthology, IEA based on C3 (Hsa)
- LOC100492134 (complement C3): marker via orthology, IEA based on C3 (Hsa)
- LOC100492966 (A.superbus venom factor 1): marker via orthology, IEA based on C3 (Hsa)
- LOC100497762 (complement C3): marker via orthology, IEA based on C3 (Hsa)
- LOC100497914 (complement C3): marker via orthology, IEA based on C3 (Hsa)
- LOC101734099 (complement C3): marker via orthology, IEA based on C3 (Hsa)
- LOC108646250 (complement C3): marker via orthology, IEA based on C3 (Hsa)
- mbl2 (mannose binding lectin 2): implicated via orthology, IEA based on MBL2 (Hsa)
- mhc2-daa (major histocompatibility complex, class II, DA alpha): implicated via orthology, IEA based on HLA-DQA1 (Hsa)

Disease: lepromatous leprosy
A leprosy that results in early cutaneous lesions which consist of pale macules that are small, diffuse, and symmetric. This form of leprosy is characterized by hypoesthesia over extensor surfaces of the distal extremities, alopecia affecting lateral aspects of the eyebrows, saddle-nose deformity and oral lepromas.
Identifier: DOID:10887
Synonyms: cutaneous leprosies; Cutaneous Leprosy; lepromatous leprosies; nodular leprosies; nodular leprosy; type L leprosy
Parent terms: is a leprosy
